Transcription factor: ARNT (aryl hydrocarbon receptor nuclear translocator)
Species: Homo sapiens
Database: ChEA3 tissue library, upper GI
Content: genes co-expressed with the factor in samples of this tissue

Co-expressed genes (300):
RP11-618I10.1, RAB6C, TMEM270, AMDHD1, ATP8A2P3, RP11-467I20.3, PRKAR2B, SHLD3, MTERF2, MTCO1P22, RNF25, MTF1, ST6GALNAC5, TM4SF18, KIRREL3, ZNF620, EEF1A1P22, LRRC75B, ZNF423, ZC3H3, RP11-10F11.4, AC104306.1, RPL37P6, RTL6, CYP27A1,
RP11-475C16.1, GNAL, AFG1L, AFAP1L1, FAAP20, ITGAE, TSG101, MTND2P12, TBCEL, GRM7, EFCC1, ELP5, POLRMT, H4C12, RP4-800G7.1, RGMB, ARHGAP9, AMACR, ATXN2, TOX, LONP2, MRFAP1L1, MDS2, CACNA1G, KCTD7,
NUDCD2, TPP2, GPR137B, LY9, COPS4, ATRNL1, CD302, RP11-213G2.3, SIGLEC8, BANP, TIMM21, RPS7P10, RPS27P29, NDUFB10, MCEE, SYDE1, AACS, RP11-889L3.1, RAB3GAP2, TRPM1, SLC19A3, PDCD10, ZNF875, RP11-36C20.1, RPL5P17,
EIF2S2P4, MAGOHB, CCDC174, ATP5F1EP2, PEX11B, APOL4, TLCD4, SLC35D1, MRPL57, AKR1B15, CETN2, LIPT1, POLR2F, CIMIP2B, MMGT1, BCORL1, EEIG2, EAPP, PDK3, URGCP, SSR3, CLPP, MTFR1, AR, GZF1,
RBMS1, HSPA12B, SPART, SNX1, SNRNP25, EPC2, MESD, HOXA2, ROCK2, WHR1, SUGP2, MNAT1, KLHL21, RP11-192H23.4, FTSJ3, IL16, RFX4, PLPPR1, STX12, SNTG1, RALYL, HPS3, EP400P1, COA1, RIMKLB,
ATR, LUC7L2, PIMREG, KLK2, NHERF2, PIN4, CACNA2D2, SIRPB1, RPL10AP6, DCPH1, GAR1, CDS2, TFEB, BBS4, ABITRAM, TRAPPC6A, DMXL1, ADAMTS12, EMC3, HSD17B4, EIF4E3, DESI2, RP11-20O24.4, CCDC68, PJA2,
OSTM1, BCKDHB, AC090602.2, GLI3, DEPTOR, CAPN7, VIPR2, RASA4B, HNRNPR, VSX1, AL049829.1, PCDHGA5, TM2D1, REPIN1, SEC31A, ANKRD35, NIPSNAP3A, AP2S1, DENND2B, TSHZ2, YLPM1, MAGED4, BOD1, PM20D2, MIR9-1HG,
RP11-51O6.1, CX3CL1, BTN3A3, LRRC23, MTRNR2L4, STS, OR9A3P, CASC3, PARP12, PRKAA1, NUP35, CGB1, NUMB, NANOG, UPB1, FAM86DP, RP11-145O15.2, TLN2, OR51I1, SERPINE4P, DHX32, RP11-11N6.1, RP11-43P5.1, TRBV26, CTDSP2,
RP11-458I4.2, TCEA1P3, IFT46, RP11-787P24.4, TMEM41B, RP11-116O11.2, CFAP107, GRM1, ZNF281, SPATA25, OR51Q1, DPY19L1, KRT8P39, RP3-453I5.2, PEG10, SEC61G, HAUS1, GALK2, RP11-639F1.3, RP1-232L24.5, FNDC3A, PARVA, PILRB, WDFY1, CIAO2A,
BANF1P3, USP24, PITHD1, CSNK1D, AXL, RP11-261C10.8, BDH2P1, RP5-1119A7.11, YME1L1P1, AC004022.7, LILRB3, MTATP6P20, RP11-467I20.4, OR2F1, AC136896.2, ACTR3BP4, CTC-260E6.12, RP11-2A1.1, DYNLL1P3, RP5-972B16.2, AP000654.5, MTCO3P44, FCF1P4, RP11-717A5.1, RPL31P60,
FBXL3, PCDHGC5, AL161905.1, AL022345.11, RPL23A, RBMX, RP3-366N23.4, OR51F1, OR1L4, SS18L2, DUX4L51, AC010740.1, OR2Q1P, PARP2, RPA2P3, RP1-62D2.4, CDC16, ARF4P4, RP11-812D23.1, FKBP4P6, IGHV3-13, RP11-526I8.2, RP11-972K6.1, ARMCX2, LURAP1L,
OR52B3P, RP11-1008M1.1, TRAJ1, RBM14-RBM4, SOD2P1, DNAJC19P9, RP3-354N19.3, OR6B1, RPA2P1, AE000660.4, RP11-468N14.6, RP11-89C3.2, RP11-393N4.1, NID1, CDON, RP11-129G17.2, TRBJ1-3, VDAC2P4, GS1-214D18.3, MICOS10P4, TMTC2, GS1-304P7.2, CLCN2, LGALS13, RP11-468N14.5
